Gene set: PMC6208860-12035 2018 1036 MOESM1 ESM.docx-1-DOWN-regulated AD-genes 3
Species: Homo sapiens
Database: Enrichr library Rummagene signatures
Study: PMC6208860
Set type: gene sets mined from supplementary tables of open-access papers
Resource: https://rummagene.com/

Labelled down (87):
ARMCX5-GPRASP2, EXOSC9, EXTL1, F8, FABP6, FAM13C, FAM163A, FAM216A, FAM3C, FAM81A, FANCF, FASTKD3, FBXL14, FBXL16, FBXL2, FBXL22, FBXO27, FBXO3, FBXO9, FECH, FGGY, FH, FHIP1B, FIG4, FKBP3,
FN3KRP, FRMD4A, FUNDC1, FXYD6, FXYD6P3, GABBR1, GABRA1, GABRG2, GAD2, GALE, GALNT14, GAP43, GAPDH, GARNL3, GATB, GFM1, GLDC, GLS, GMPR2, GNL3, GOLT1A, GOLT1B, GOT2, GP1BB, GPI,
GPLD1, GPN2, GPR22, GPR61, GPRASP1, GPRASP2, GREM2, GRM8, GSS, GTF2H3, HACL1, HAGH, HARS1, HAS1, HBA1, HBA2, HBB, HBD, HDDC3, HECTD2, HEY1, HIGD1A, HIVEP1, HK1, HMGB3,
HMGN2, HNRNPH2, HOMER2, HOPX, HRH1, HSBP1, PRXL2B, QTMAN, RTL8A, RTL8B, RTL8C, SACK1H
